Compound: HYPOCHLOROUS ACID
Species: Homo sapiens
Database: DSigDB
Evidence: text mining of abstracts

Genes named with it (22):
- TYRP1 (tyrosinase related protein 1): PMID 20018624, 20919939, 23277148, 20213444, 22069549
- TXN (thioredoxin): PMID 22574871, 22574871, 20061377, 23865454, 23933994, 23886307
- ROS1 (ROS proto-oncogene 1, receptor tyrosine kinase): PMID 24870251, 21857225, 23107681, 21111807, 23896375, 22610543
- ABCC10 (ATP binding cassette subfamily C member 10): PMID 20799947, 20089668, 23486169, 23089227, 21496124, 20870018
- IL6 (interleukin 6): PMID 21711976, 24977173, 22750055, 22921203, 20632048, 24368122
- SLC7A1 (solute carrier family 7 member 1): PMID 22935422, 20942486, 20370323, 21036710, 21460217, 21859636
- CDKN2A (cyclin dependent kinase inhibitor 2A): PMID 24231355, 20919939, 23277148, 20213444, 22069549
- SNRPB (small nuclear ribonucleoprotein polypeptides B and B1): PMID 24494488, 20453329, 21404683, 23705621, 21929469
- CASP3 (caspase 3): PMID 20226853, 20171184, 21820048, 24607806, 24984066, 22008466
- DECR1 (2,4-dienoyl-CoA reductase 1): PMID 22572519, 22881869, 22934778, 24247266, 21111807, 24844117
- NR4A3 (nuclear receptor subfamily 4 group A member 3): PMID 24768835, 21320749, 24769062, 23705621, 21929469
- ALB (albumin): PMID 22803171, 24146932, 24455888, 23618696, 23618696, 23886889
- HMOX1 (heme oxygenase 1): PMID 21354100, 23392941, 25017906, 20074672, 21765607, 23933994
- ABCA1 (ATP binding cassette subfamily A member 1): PMID 21354100, 23438680, 24021280, 23691142, 22476986
- DCLK2 (doublecortin like kinase 2): PMID 24671400, 21802107, 24034831, 23891541, 24927381, 21404683
- LPO (lactoperoxidase): PMID 22132121, 22096994, 22982576, 22968041, 22968041
- PXDN (peroxidasin): PMID 21820048, 23357484, 22526679, 24021280, 23059132, 22982576
- MAPK3 (mitogen-activated protein kinase 3): PMID 23438680, 23691142, 21642540, 21292788, 20528774
- HBB (hemoglobin subunit beta): PMID 22542755, 21549834, 24698734, 23295621, 22138102, 22462755
- AATF (apoptosis antagonizing transcription factor): PMID 22642537, 22642537, 24418711, 23442660, 23442660, 23351280
- MPO (myeloperoxidase): PMID 20406811, 21053919, 23434459, 23016839, 24308562, 22112843
- FAM20C (FAM20C golgi associated secretory pathway kinase): PMID 23361498, 23742029, 23107681, 24313895, 20847053, 22921203
